Organism: Homo sapiens
Source: Harmonizome dataset Pathway Commons Protein-Protein Interactions
Set type: interacting protein
Association: protein-protein associations from low-throughput or high-throughput protein-protein interaction data
Measurement: association by data aggregation

Genes (20):
APP, CDK6, CDKN2B, COPS5, ESR1, ISL2, KDM1A, LDB1, LDB2, LHX1, LHX3, LHX4, LMO2, LMX1A, NR2F1, PECR, RELA, RLIM, SMAD3, SSBP4

Gene set: ISL1
ISL LIM homeobox 1. This gene encodes a member of the LIM/homeodomain family of transcription factors. The encoded protein binds to the enhancer region of the insulin gene, among others, and may play an important role in regulating insulin gene expression. The encoded protein is central to the development of pancreatic cell lineages and may also be required for motor neuron generation. Mutations in this gene have been associated with maturity-onset diabetes of the young. [provided by RefSeq, Jul 2008] (NCBI Entrez Gene Database, 3670)
Link: http://www.ncbi.nlm.nih.gov/gene/3670
